# NR2F6 (nuclear receptor subfamily 2 group F member 6)

Organism: Homo sapiens
Source: ChEA3 tissue library, liver
Content: genes co-expressed with the factor in samples of this tissue

Co-expressed genes (300):
CAMSAP3, IRF2BP1, CHST13, POLRMT, FOXP4, ZNF444, FGFR4, MAP3K11, MED16, MBD3, TMUB1, TMEM150A, LRP3, BTBD2, ZNF579, ZNF784, SCAP, SIX5, CC2D1A, BCAM, PAK4, GPS1, EPN1, SLC38A10, SLC26A1,
ZNF787, TMEM259, TIGD5, PIK3R2, WIZ, ABHD8, ZNF358, SLC29A4, ERF, FAAP100, ZNF837, SPHK2, EFNA2, C8orf82, CEBPA, NCLN, VPS51, LMF2, WDR18, EGLN2, ALG12, RFNG, CAPN15, RAB11B, FASTK,
DVL1, CERS4, PIAS4, NECTIN2, FAM222A, ZNF219, MZT2B, RNF208, FGFRL1, OGFR, RNF126, TOM1, PHLDB3, PTPN23, ADCK5, STARD10, MIB2, QPRT, PCYT2, PACSIN3, FIZ1, SOX13, BRAT1, CARD10, AHCY,
CPSF1, KIAA2013, NECAB3, FBXW5, PFKL, TRMT61A, ZNF865, NEURL2, COL18A1, HGH1, UCKL1, TMEM161A, GTPBP6, DUS1L, RNPEPL1, FGFR3, FBRSL1, ZNF282, PGAP6, SLC2A4RG, ZNF696, RTKN, MAP2K7, TMEM94, SMG5,
MEN1, FOXA2, AP5Z1, DGAT1, HDAC10, EEFSEC, RBM42, TRMT2A, GPER1, SGTA, E4F1, NFKBIL1, ZNF768, PPP6R2, LYPLA2, COL26A1, ZNF672, ZNF628, FASN, CDC42EP1, GLMP, SREBF2, HSF1, DGCR2, PCED1A,
PLXNB1, ZNF512B, CCDC106, IGF2, PPP1R16A, APOE, SORBS3, C2orf72, AMDHD2, CRTC1, LEMD2, SLC12A9, DOHH, FBXW4, PPP1R37, ZBTB42, CLPTM1, PATZ1, APBA3, DHX34, LSR, HACL2, ATP13A1, SCRIB, MVB12B,
KIF1C, GALK1, SLC19A1, TMEM86B, RETREG2, TMEM115, DIPK1B, RPAP1, THEM6, FBXL6, TCF7L1, ALDH16A1, PROSER2, REPIN1, RPS28, CACTIN, TM7SF2, KHSRP, SACK1H, CXXC1, CLUH, AKT2, CDC42EP4, BICRA, PUF60,
XAB2, GLP1R, ESRRA, TBL3, AGT, MGRN1, PGLS, LTBP3, PPP1R12C, PRKCSH, RTN4R, LRP5, PHRF1, FBXL12, CCDC97, MAZ, LZTR1, REXO1, BAG6, LONP1, SHARPIN, PGP, C1orf35, DDRGK1, DHCR24,
FBXO46, CIC, APH1A, ZNF687, ZNF777, RAB40C, SLC22A23, TELO2, CTBP1, CNNM3, OBSL1, CACFD1, ABCD1, NOXA1, EPHB4, NDUFB7, CHERP, ZFPM1, REXO4, SLC66A1, SEMA4G, SCAF1, STRN4, MTG1, PTOV1,
ZNF513, MAP2K2, PDXP, ZNF764, ZDHHC8, AKT1S1, SLC25A10, GNA11, VWA1, MCRIP1, CTB-50L17.10, MRPS26, C19orf47, TSR3, THOP1, AP3D1, SAC3D1, TSSK6, ACAP3, PPP6R1, B3GAT3, TRABD, ZFTRAF1, RNF187, PYGO2,
IGSF8, TYSND1, DUS3L, NLRX1, MEX3D, FZR1, ATG9A, EMC10, GET4, CRB3, ZC3H3, PNMA6A, YDJC, ATP6V0C, GPAA1, DDX49, PCNX3, MOGS, BOP1, ADM2, KLHL22, B4GAT1, AC138472.4, PICK1, YIF1A,
GAK, GUCD1, INTS1, VTN, RP11-40A7.2, SAMD10, MYPOP, MZT2A, SLC29A2, PAGR1, USF2, RPS5, RING1, SPATA2L, FBXL15, CLN3, ZNF598, TAB1, MARK4, CPTP, MRPL4, CARM1, CDC34, TRAF7, LRRC45
